# 12393520-Table2

Organism: Homo sapiens
Source: Harmonizome dataset GeneSigDB Published Gene Signatures
Set type: PubMedID
Association: gene-PubMedID associations by PubMedID of publication reporting gene signature
Measurement: association by data aggregation

Genes (49):
ABCD3, BLK, BMI1, CASP10, CCNF, CCNG2, CD1C, CD1D, CDC20, CIITA, CSTF2, CXCR5, EED, EGR3, ELF1, ETS1, FOXM1, GBP1, HADHA, HRAS, HSPA13, ID3, IL4R, IRF4, ITGA6,
ITSN2, LIG1, LMNB1, LTB, MKNK1, MSH2, MYC, OGG1, PECAM1, RAE1, REL, RHOG, RHOH, RPA1, RUNX3, SLC7A6, SNRPC, SPI1, SPIB, TERF2, TNF, TRAF5, VCL, XBP1

Study: PMID:12393520
Link: http://genesigdb.org/genesigdb/signaturedetail.jsp?signatureId=12393520-Table2
